Organism: Drosophila melanogaster
Source: Gene Ontology annotations
Aspect: biological process
Evidence codes: IBA biological aspect of ancestor; IMP mutant phenotype

Genes annotated directly (4):
- CG10481 (uncharacterized protein): involved in, IBA
- CG2901 (uncharacterized protein): involved in, IBA
- CG7536 (uncharacterized protein): involved in, IBA
- PXo (P[[i]]-sensitive XPR1 orthologue): involved in, IMP PMID:37138087; IBA

GO term: intracellular phosphate ion homeostasis
A homeostatic process involved in the maintenance of a steady state level of phosphate ions within a cell.
Identifier: GO:0030643
Synonyms: cellular phosphate ion homeostasis; intracellular Pi homeostasis
Parent terms: is a phosphate ion homeostasis; is a intracellular chemical homeostasis
